Phenotype: viable (glucitol)
Species: Saccharomyces cerevisiae S288C
Database: Saccharomyces Genome Database phenotype annotations
Parent terms: is a viable

Genes whose perturbation gives this phenotype (1):
- STT4 (1-phosphatidylinositol 4-kinase STT4): null, classical genetics PMID:8288577
